synapse organization
Rattus norvegicus, Gene Ontology annotations

A process that is carried out at the cellular level which results in the assembly, arrangement of constituent parts, or disassembly of a synapse, the junction between a neuron and a target (neuron, muscle, or secretory cell).

Identifier: GO:0050808
Synonyms: synapse organisation
Parent terms: is a cell junction organization
Child terms with annotated genes: synapse assembly (129); neuromuscular junction development (60); establishment of synaptic specificity at neuromuscular junction (3); synapse maturation (22); neurotransmitter-gated ion channel clustering (18); presynaptic membrane organization (9); synapse pruning (10); presynapse organization (33); postsynapse organization (155); maintenance of synapse structure (57); synaptic membrane adhesion (42); synaptic membrane adhesion to extracellular matrix (1); modification of synaptic structure (24); multiple spine synapse organization (1); presynaptic active zone organization (12)
Aspect: biological process
Further genes annotated only to more specific terms: 357
Evidence codes: IBA biological aspect of ancestor; IDA direct assay; IEA electronic annotation; IEP expression pattern; IMP mutant phenotype; ISO sequence orthology; ISS sequence or structural similarity

Genes annotated directly (18):
- Lrrtm2 (leucine rich repeat transmembrane neuronal 2): acts upstream of or within, IDA PMID:19285470; ISO | involved in, IEA
- Erc2 (ELKS/RAB6-interacting/CAST family member 2): involved in, IEP PMID:12163476
- Lrrtm1 (leucine rich repeat transmembrane neuronal 1): acts upstream of or within, IDA PMID:19285470; ISO | involved in, IEA
- Lrp4 (LDL receptor related protein 4): involved in, IMP PMID:17889837; IBA; IEA
- Cbln2 (cerebellin 2 precursor): involved in, ISS; IEA; ISO
- Slc6a1 (solute carrier family 6 member 1): acts upstream of, ISO
- Shank1 (SH3 and multiple ankyrin repeat domains 1): involved in, IBA; IEA
- Pclo (piccolo (presynaptic cytomatrix protein)): involved in, IDA PMID:23403927
- Syn1 (synapsin I): involved in, IMP PMID:22045728; IBA
- Drp2 (dystrophin related protein 2): involved in, IMP PMID:11083927; IBA
- Lrrtm4 (leucine rich repeat transmembrane neuronal 4): acts upstream of or within, IDA PMID:19285470 | involved in, IEA
- Nlgn1 (neuroligin 1): acts upstream of or within, IDA PMID:15681343; ISO
- Bsn (bassoon (presynaptic cytomatrix protein)): involved in, IDA PMID:23403927
- Nlgn3 (neuroligin 3): acts upstream of or within, IDA PMID:15681343; ISO | involved in, ISO
- Nlgn2 (neuroligin 2): acts upstream of or within, IDA PMID:15681343; IDA PMID:19285470
- Nbea (neurobeachin): involved in, IBA; IEA; ISO
- Cbln1 (cerebellin 1 precursor): involved in, ISS; IEA; ISO
- L1cam (L1 cell adhesion molecule): involved in, ISS; IBA; ISO

Genes annotated directly: involved in, IEA; ISO (5):
- App (amyloid beta precursor protein)
- Lmx1a (LIM homeobox transcription factor 1 alpha)
- Psen1 (presenilin 1)
- Ptprs (protein tyrosine phosphatase, receptor type, S)
- Sema3e (semaphorin 3E)

Genes annotated directly: involved in, IEA (7):
Cnksr1, Cnksr3, Gphn, Lrrtm3, Ppp1r9a, Shank2, Sptbn2

Genes annotated directly: acts upstream of or within, ISO (25):
- Ank3 (ankyrin 3)
- Atp2b2 (ATPase plasma membrane Ca2+ transporting 2)
- Caprin1 (cell cycle associated protein 1)
- Caps2 (calcyphosine 2)
- Cntnap3 (contactin associated protein family member 3)
- Ctnnb1 (catenin beta 1)
- Dact1 (dishevelled-binding antagonist of beta-catenin 1)
- Dipk1c (divergent protein kinase domain 1C)
- Dvl1 (dishevelled segment polarity protein 1)
- Get1 (guided entry of tail-anchored proteins factor 1)
- Gsg1l (GSG1-like)
- Klk8 (kallikrein related-peptidase 8)
- Lamb2 (laminin subunit beta 2)
- Large1 (LARGE xylosyl- and glucuronyltransferase 1)
- Lrrc4 (leucine rich repeat containing 4)
- Myo5a (myosin VA)
- Nfasc (neurofascin)
- Nptn (neuroplastin)
- Slc8a2 (solute carrier family 8 member A2)
- Slc8a3 (solute carrier family 8 member A3)
- Slc9a6 (solute carrier family 9 member A6)
- Tnr (tenascin R)
- Tsc1 (TSC complex subunit 1)
- Wnt7a (Wnt family member 7A)
- Wnt7b (Wnt family member 7B)

Genes annotated directly: involved in, ISO (16):
- Adgrl2 (adhesion G protein-coupled receptor L2)
- Adgrl3 (adhesion G protein-coupled receptor L3)
- Apbb1 (amyloid beta precursor protein binding family B member 1)
- C1qa (complement C1q A chain)
- Cd2ap (CD2-associated protein)
- Chrd (chordin)
- Chrna7 (cholinergic receptor nicotinic alpha 7 subunit)
- Ctnnd2 (catenin delta 2)
- Elfn1 (extracellular leucine-rich repeat and fibronectin type III domain containing 1)
- Flna (filamin A)
- Grm5 (glutamate metabotropic receptor 5)
- Lmx1b (LIM homeobox transcription factor 1 beta)
- Mapt (microtubule-associated protein tau)
- Pin1 (peptidylprolyl cis/trans isomerase, NIMA-interacting 1)
- Slc1a1 (solute carrier family 1 member 1)
- Tuba1a (tubulin, alpha 1A)

Genes annotated directly: acts upstream of or within, ISO | involved in, IBA (4):
Prrt1, Snca, Sncb, Sncg

Genes annotated directly: involved in, IBA (9):
- Cntn4 (contactin 4)
- Syn2 (synapsin II)
- Ppfia4 (PPFI scaffold protein A4)
- Syn3 (synapsin III)
- Hmcn1 (hemicentin 1)
- Shank3 (SH3 and multiple ankyrin repeat domains 3)
- Robo1 (roundabout guidance receptor 1)
- Hspg2 (heparan sulfate proteoglycan 2)
- Ppfia3 (PPFI scaffold protein A3)
